# mitochondrial ATP synthesis coupled electron transport (GO:0042775)

Organism: Saccharomyces cerevisiae
Source: YeastEnrichr library GO Biological Process 2018
Set type: genes annotated to a Gene Ontology biological process

Genes (39):
SDH5, NDI1, MTC3, QCR9, SDH3, RIP1, SHH4, SDH9, COX8, SDH4, COX4, QCR2, COX5B, COR1, QCR10, QCR7, COX6, COB, AI3, SDH1, TAZ1, COX3, COX9, TIM18, COX1,
CYC7, COX2, CAT5, MAS1, COX7, QCR8, COX13, AI4, CYC1, QCR6, COX5A, AI5_ALPHA, SHH3, CYT1
